microRNA set: GO0006801 superoxide metabolic process
Species: Mus musculus
Database: miEAA, miRWalk GO mature

microRNAs (4):
mmu-miR-136-5p, mmu-miR-146a-5p, mmu-miR-15a-5p, mmu-miR-26a-5p
